microRNA set: prepulse inhibition (GO:0060134)
Species: Rattus norvegicus
Database: miEAA, GO Annotations indirect mature

microRNAs (9):
- rno-miR-212-3p
- rno-miR-132-3p
- rno-miR-26b-5p
- rno-miR-21-5p
- rno-miR-21-3p
- rno-miR-216a-5p
- rno-miR-351-5p
- rno-miR-26a-5p
- rno-miR-144-3p
